Set: Increased Thigmotaxis (MP:0002797)
Species: Mus musculus
Database: Enrichr library KOMP2 Mouse Phenotypes 2022
Set type: genes associated with a phenotype
Resource: https://www.mousephenotype.org/

Genes (40):
- Abi2 (abl interactor 2)
- Acvr2a (activin receptor IIA)
- Arid4b (AT-rich interaction domain 4B)
- Art1 (ADP-ribosyltransferase 1)
- Arv1 (ARV1 homolog, fatty acid homeostasis modulator)
- Atg2b (autophagy related 2B)
- Atg4d (autophagy related 4D, cysteine peptidase)
- Cbarp (calcium channel, voltage-dependent, beta subunit associated regulatory protein)
- Cpe (carboxypeptidase E)
- Dhdds (dehydrodolichyl diphosphate synthase)
- Dpp9 (dipeptidylpeptidase 9)
- Efna5 (ephrin A5)
- Efr3b (EFR3 homolog B)
- Ehmt1 (euchromatic histone methyltransferase 1)
- Epc2 (enhancer of polycomb homolog 2)
- Gabra2 (gamma-aminobutyric acid type A receptor subunit alpha 2)
- Gad2 (glutamic acid decarboxylase 2)
- Gal3st1 (galactose-3-O-sulfotransferase 1)
- Gbx1 (gastrulation brain homeobox 1)
- Hnrnpd (heterogeneous nuclear ribonucleoprotein D)
- Lnpep (leucyl/cystinyl aminopeptidase)
- Lrrc4b (leucine rich repeat containing 4B)
- Msantd2 (Myb/SANT-like DNA-binding domain containing 2)
- Nab2 (Ngfi-A binding protein 2)
- Neurod2 (neurogenic differentiation 2)
- Nrros (negative regulator of reactive oxygen species)
- Pdlim4 (PDZ and LIM domain 4)
- Pepd (peptidase D)
- Pus1 (pseudouridine synthase 1)
- Rims3 (regulating synaptic membrane exocytosis 3)
- Rsph9 (radial spoke head 9 homolog (Chlamydomonas))
- Sez6l (seizure related 6 homolog like)
- Shank2 (SH3 and multiple ankyrin repeat domains 2)
- Spred1 (sprouty protein with EVH-1 domain 1, related sequence)
- Stxbp1 (syntaxin binding protein 1)
- Syce1 (synaptonemal complex central element protein 1)
- Trim46 (tripartite motif-containing 46)
- Trip13 (thyroid hormone receptor interactor 13)
- Txndc11 (thioredoxin domain containing 11)
- Urb1 (URB1 ribosome biogenesis 1 homolog (S. cerevisiae))
